Organism: Arabidopsis thaliana
Source: Gene Ontology annotations
Aspect: biological process
Evidence codes: IBA biological aspect of ancestor; IDA direct assay; IEA electronic annotation; IMP mutant phenotype; IPI physical interaction

Genes annotated directly (17):
- AT1G14910 (ENTH/ANTH/VHS superfamily protein): acts upstream of or within, IDA PMID:32968023 | involved in, IEA; IBA
- AT1G21660 (Chaperone DnaJ-domain superfamily protein): involved in, IBA; IEA
- AT1G47830 (SNARE-like superfamily protein): involved in, IEA
- AT2G01600 (ENTH/ANTH/VHS superfamily protein): acts upstream of or within, IDA PMID:32968023 | involved in, IEA; IBA
- AT2G20760 (Clathrin light chain protein): acts upstream of or within, IPI with AT4G12770, AT4G12780, AT4G32285, AT4G34660 PMID:29511054; IPI with AT4G32285, AT4G34660 PMID:29511054 | involved in, IBA
- AT3G11130 (Clathrin, heavy chain): acts upstream of or within, IMP PMID:28830938
- AT4G12770 (Chaperone DnaJ-domain superfamily protein): acts upstream of or within, IPI with AT2G20760, AT4G32285, AT4G34660 PMID:29511054 | involved in, IBA; IEA
- AT4G12780 (Chaperone DnaJ-domain superfamily protein): acts upstream of or within, IPI with AT2G20760, AT4G32285, AT4G34660 PMID:29511054 | involved in, IBA; IEA
- AT4G32285 (ENTH/ANTH/VHS superfamily protein): acts upstream of or within, IPI with AT2G20760, AT4G12770, AT4G12780 PMID:29511054 | involved in, IEA; IBA
- AT4G34660 (SH3 domain-containing protein): acts upstream of or within, IPI with AT2G20760, AT4G12770, AT4G12780 PMID:29511054
- AT4G36520 (Chaperone DnaJ-domain superfamily protein): involved in, IBA; IEA
- AT5G24710 (Transducin/WD40 repeat-like superfamily protein): involved in, IDA PMID:26417106; IBA
- AT5G57460 (muniscin carboxy-terminal mu-like domain protein): acts upstream of or within, IMP PMID:24529374
- AUL1 (auxin-like 1 protein): involved in, IBA; IEA
- DL1 (dynamin-like protein): acts upstream of or within, IDA PMID:20231465 | involved in, IDA PMID:27449211; IBA
- DL3 (dynamin-like 3): acts upstream of or within, IDA PMID:20231465 | involved in, IBA
- PIP5K6 (Phosphatidylinositol-4-phosphate 5-kinase family protein): acts upstream of or within, IMP PMID:21189293

Genes annotated directly: involved in, IEA; IBA (17):
AT5G10410, AT2G01920, AT1G33340, AT1G14686, AT5G22780, AT5G57200, alpha-ADR, AT4G02650, AT4G40080, AT1G68110, AT1G03050, AT5G65370, AT4G25940, AT5G35200, AT1G05020, AT2G25430, AT1G25240

Genes annotated directly: involved in, IBA (6):
ADL6 AT1G30280 AT3G51890 CLC2 DL1B JAC1

GO term: clathrin-dependent endocytosis
An endocytosis process that begins when material is taken up into clathrin-coated pits, which then pinch off to form clathrin-coated endocytic vesicles.
Identifier: GO:0072583
Synonyms: clathrin coated pit-dependent endocytosis; clathrin-mediated endocytosis; CME
Parent terms: is a receptor-mediated endocytosis
Child terms with annotated genes: clathrin coat disassembly (7)
